# ketanserin

Organism: Homo sapiens
Source: DrugCentral

Targets (25):
- HTR6 (5-hydroxytryptamine receptor 6): pKi 5.55; gpcr
- ADRA2B (adrenoceptor alpha 2B): pKi 6.701; gpcr
- HTR1D (5-hydroxytryptamine receptor 1D): pIC50 6.59; gpcr
- HTR1A (5-hydroxytryptamine receptor 1A): antagonist; pKi 5; gpcr
- ADORA3 (adenosine A3 receptor): pIC50 8.57; gpcr
- DRD5 (dopamine receptor D5): antagonist; pKi 5.6; gpcr
- HTR1B (5-hydroxytryptamine receptor 1B): pIC50 5.19; gpcr
- DRD1 (dopamine receptor D1): antagonist; pKi 6.7; gpcr
- ADRA1A (adrenoceptor alpha 1A): antagonist; pKi 8.2; gpcr
- HTR2B (5-hydroxytryptamine receptor 2B): antagonist; pKi 6.7; gpcr
- HTR1F (5-hydroxytryptamine receptor 1F): pKi 8.903; gpcr
- HTR2C (5-hydroxytryptamine receptor 2C): antagonist; pKi 7.5; gpcr
- HTR2A (5-hydroxytryptamine receptor 2A): pKi 9.7; gpcr
- HTR5A (5-hydroxytryptamine receptor 5A): antagonist; pKi 4.7; gpcr
- DRD2 (dopamine receptor D2): pKi 6.62; gpcr
- HTR7 (5-hydroxytryptamine receptor 7): antagonist; pKi 6.5; gpcr
- DRD4 (dopamine receptor D4): pKi 8.46; gpcr
- HRH1 (histamine receptor H1): pKi 8.747; gpcr
- SIGMAR1 (sigma receptor chaperone 1): pIC50 9; membrane receptor
- SLC18A1 (solute carrier family 18 member A1): inhibitor; pKi 5.8; transporter
- KCNH2 (potassium voltage-gated channel subfamily H member 2): pIC50 6.97; ion channel
- ADRA1B (adrenoceptor alpha 1B): antagonist; pKi 8.2; gpcr
- ADRA1D (adrenoceptor alpha 1D): antagonist; pKi 7.8; gpcr
- SLC18A2 (solute carrier family 18 member A2): pKi 6.155; transporter
- ADRA2A (adrenoceptor alpha 2A): gpcr
